# negative regulation of plasmatocyte differentiation

Organism: Drosophila melanogaster
Source: Gene Ontology annotations
Aspect: biological process
Evidence codes: IMP mutant phenotype

Any process that stops, prevents, or reduces the frequency, rate or extent of plasmatocyte differentiation.

Genes annotated directly (3):
- bnl (branchless): involved in, IMP PMID:33395389
- btl (breathless): involved in, IMP PMID:33395389
- Pten (Phosphatase and tensin homolog): involved in, IMP PMID:22510984

Identifier: GO:0045614
Synonyms: down regulation of plasmatocyte differentiation; down-regulation of plasmatocyte differentiation; downregulation of plasmatocyte differentiation
Parent terms: is a negative regulation of hemocyte differentiation; is a regulation of plasmatocyte differentiation
Regulates: negatively regulates plasmatocyte differentiation
